Organism: Gallus gallus
Source: Gene Ontology annotations
Aspect: biological process
Evidence codes: IEA electronic annotation

Genes annotated directly: involved in, IEA (4):
- GAS6 (growth arrest specific 6)
- NOS3 (nitric oxide synthase 3)
- NOTCH1 (notch 1)
- SOX9 (SRY-box 9)

Further genes annotated to more specific terms (8):
A0A8V0ZRY6 AHSG BCOR FGF23 GREM1 PTK2B RFLNA RFLNB

GO term: negative regulation of biomineral tissue development
Any process that stops, prevents, or reduces the frequency, rate or extent of biomineral tissue development, the formation of hard tissues that consist mainly of inorganic compounds.
Identifier: GO:0070168
Parent terms: is a negative regulation of developmental process; is a regulation of biomineral tissue development
Regulates: negatively regulates biomineral tissue development
Child terms with annotated genes: negative regulation of bone mineralization (8)
